# small lymphoid organs

Organism: Mus musculus (genes given as human orthologs)
Source: Harmonizome dataset MPO Gene-Phenotype Associations
Set type: phenotype
Association: gene-phenotype associations from phenotyping studies of knockout mice
Measurement: association by various assays depending on phenotype

reduced size of lymphatic tissues (Mammalian Phenotype Ontology, MP_0000687)

Genes (12):
- EEF1A2 (eukaryotic translation elongation factor 1 alpha 2)
- FADS2 (fatty acid desaturase 2)
- FUS (FUS DNA/RNA binding protein)
- MYC (MYC proto-oncogene, bHLH transcription factor)
- POLM (DNA polymerase mu)
- PRKDC (protein kinase, DNA-activated, catalytic subunit)
- RASSF5 (Ras association domain family member 5)
- REV1 (REV1 DNA directed polymerase)
- SASH3 (SAM and SH3 domain containing 3)
- SGPL1 (sphingosine-1-phosphate lyase 1)
- TRAF2 (TNF receptor associated factor 2)
- WAS (WASP actin nucleation promoting factor)

Link: http://www.informatics.jax.org/searches/Phat.cgi?id=MP:0000687
